Organism: Homo sapiens
Source: DisGeNET, all sources
Class: Disease or Syndrome

Score 0.1 to 0.3 (1):
- TSHR (thyroid stimulating hormone receptor)

Score below 0.1, mostly text-mined (63):
- CD34 (CD34 molecule)
- NBEAL2 (neurobeachin like 2)
- IL6 (interleukin 6)
- BRAF (B-Raf proto-oncogene, serine/threonine kinase)
- EFNA5 (ephrin A5)
- HAS2 (hyaluronan synthase 2)
- IFNGR2 (interferon gamma receptor 2)
- PSMD4 (proteasome 26S subunit ubiquitin receptor, non-ATPase 4)
- KNTC1 (kinetochore associated 1)
- SMUG1 (single-strand-selective monofunctional uracil-DNA glycosylase 1)
- ACHE (acetylcholinesterase (Yt blood group))
- ACVRL1 (activin A receptor like type 1)
- ERGIC1 (endoplasmic reticulum-golgi intermediate compartment 1)
- FOXL2 (forkhead box L2)
- TSPO (translocator protein)
- CASQ1 (calsequestrin 1)
- CD40 (CD40 molecule)
- SARDH (sarcosine dehydrogenase)
- EMD (emerin)
- FGFR2 (fibroblast growth factor receptor 2)
- IFNG (interferon gamma)
- IGH (immunoglobulin heavy locus)
- IGLV@ (immunoglobulin lambda variable cluster)
- IL1B (interleukin 1 beta)
- IL10 (interleukin 10)
- IL13 (interleukin 13)
- LORICRIN (loricrin cornified envelope precursor protein)
- LOXL2 (lysyl oxidase like 2)
- NR3C2 (nuclear receptor subfamily 3 group C member 2)
- MYC (MYC proto-oncogene, bHLH transcription factor)
- NOS1 (nitric oxide synthase 1)
- NOS2 (nitric oxide synthase 2)
- NT5E (5'-nucleotidase ecto)
- SERPINE1 (serpin family E member 1)
- PDCD1 (programmed cell death 1)
- SERPINF1 (serpin family F member 1)
- PLAT (plasminogen activator, tissue type)
- POU6F1 (POU class 6 homeobox 1)
- MAP2K1 (mitogen-activated protein kinase kinase 1)
- PRPH2 (peripherin 2)
- SRL (sarcalumenin)
- CXCL12 (C-X-C motif chemokine ligand 12)
- SFRP1 (secreted frizzled related protein 1)
- TG (thyroglobulin)
- TNF (tumor necrosis factor)
- TPO (thyroid peroxidase)
- UGDH (UDP-glucose 6-dehydrogenase)
- XDH (xanthine dehydrogenase)
- NR1I2 (nuclear receptor subfamily 1 group I member 2)
- SQSTM1 (sequestosome 1)
- SLIT2 (slit guidance ligand 2)
- GDF15 (growth differentiation factor 15)
- ABCB6 (ATP binding cassette subfamily B member 6 (LAN blood group))
- IGHV3OR16-7 (immunoglobulin heavy variable 3/OR16-7 (pseudogene))
- IGHV3-69-1 (immunoglobulin heavy variable 3-69-1 (pseudogene))
- KIF21A (kinesin family member 21A)
- MAVS (mitochondrial antiviral signaling protein)
- PHACTR4 (phosphatase and actin regulator 4)
- BMS1P20 (BMS1 pseudogene 20)
- LRWD1 (leucine rich repeats and WD repeat domain containing 1)
- IGLL5 (immunoglobulin lambda like polypeptide 5)
- LOC102723407 (immunoglobulin heavy variable 4-38-2-like)
- LOC102724971 (putative V-set and immunoglobulin domain-containing-like protein IGHV4OR15-8)

Disease: orbit (eye disorders)
UMLS: C0029182
